GO term: RNA polymerase III preinitiation complex assembly
Species: Arabidopsis thaliana
Database: Gene Ontology annotations
Description: The formation of a large multiprotein-DNA complex that self-assembles on a tRNA gene through the sequential recruitment of the general initiation factors that compose the preinitiation complex (PIC), (which includes BDP1, BRF1, TBP, TFIIIC in human). The PIC engages RNA polymerase III on its DNA template strand and sparks polymerization of the first few RNA nucleotides.
Identifier: GO:0070898
Synonyms: RNA polymerase III transcription PIC biosynthesis; RNA polymerase III transcription PIC formation; RNA polymerase III transcriptional preinitiation complex assembly; RNA polymerase III transcriptional preinitiation complex formation
Parent terms: is a transcription preinitiation complex assembly; part of transcription initiation at RNA polymerase III promoter
Aspect: biological process
Evidence codes: IBA biological aspect of ancestor

Genes annotated directly (1):
- AT4G39160 (Homeodomain-like superfamily protein): involved in, IBA
